Organism: Saccharomyces cerevisiae S288C
Source: Saccharomyces Genome Database phenotype annotations

Genes whose perturbation gives this phenotype (3):
- HEM25 (Hem25p): null, classical genetics, 6.7-fold reduction in the quantity of 5-ALA PMID:19412178; null, classical genetics, intramitochondrial 5-aminolevulinic acid (5-ALA) levels are decreased 10-fold relative to wt PMID:27476175
- HEM1 (5-aminolevulinate synthase): repressible, classical genetics, 80% reduction in 5-aminolevulinic acid accumulation PMID:25957689
- MCX1 (Mcx1p): null, classical genetics, 75% reduction in 5-aminolevulinic acid accumulation PMID:25957689; reduction of function, classical genetics, 85% reduction in 5-aminolevulinic acid accumulation PMID:25957689; reduction of function, classical genetics, 80% reduction in 5-aminolevulinic acid accumulation PMID:25957689

Phenotype: chemical compound accumulation: decreased (5-aminolevulinic acid)
Parent terms: is a chemical compound accumulation: decreased
